# Hereditary sensory and autonomic neuropathy type 5 ORPHA:64752

Organism: Homo sapiens
Source: Enrichr library Orphanet Augmented 2021
Set type: genes associated with a disease
Resource: http://www.orphadata.org/

Genes (102):
ACTC1, ADAM12, ADAMTS12, ADAMTS14, ADAMTS2, ADAMTS7, ADAMTSL1, ADGRA2, ADRA1D, APCDD1L, ARSI, BMP1, BMPER, C8orf88, CCN4, CD248, CDH11, CDK15, CNRIP1, COL1A1, COL1A2, COL3A1, COL4A2, COL5A1, COL6A1,
COL6A2, COL6A3, CSDC2, DKK3, EDNRA, EFEMP2, EMILIN1, FBLN2, FBN1, FHL1, FLNC, FOXC2, FST, GDF6, GLI2, GLIS1, GPSM1, HAND2, HS3ST3A1, HSPB6, HTRA3, IGFBP6, INSRR, KCNJ8, KIF7,
KIRREL1, LAYN, LOX, LOXL1, LOXL2, LRRC15, LUM, MARCHF4, MFAP2, MFAP4, MFGE8, MMP2, MRC2, MXRA7, MXRA8, NGF, NID2, NTF3, NTRK1, P3H3, PAPPA, PCDH18, PCOLCE, PDGFRB, PDLIM7,
PEAR1, PENK, PLPP4, PRR16, PRRX2, PTX3, RGS4, RPL29P19, RTL9, SCARF2, SERPINE2, SERPINH1, SLC26A10P, SNAI2, SPEG, SSC5D, STAC, SYDE1, TGFB1I1, THY1, TNC, TRPC4, TWIST1, TWIST2, VEGFC,
VIM, WNT5B
